Gene set: cardiac jelly
Species: Danio rerio
Database: FishEnrichr library Phenotype GeneRIF
Set type: genes linked to the term through PubMed papers that mention both

Genes (11):
cdh5, bmp4, erbb2, nppa, chsy1, npnta, fbn3, has2, med10, tbx2b, nppb
